# cellular response to hydrogen peroxide

Organism: Candida dubliniensis CD36
Source: Gene Ontology annotations
Aspect: biological process
Evidence codes: IEA electronic annotation

Any process that results in a change in state or activity of a cell (in terms of movement, secretion, enzyme production, gene expression, etc.) as a result of a hydrogen peroxide (H2O2) stimulus.

Genes annotated directly (1):
- GLR1 (glutathione-disulfide reductase): acts upstream of or within, IEA

Further genes annotated to more specific terms (4):
- CAT1 (catalase A)
- CD36_60860 (peroxiredoxin)
- CD36_86140 (peroxiredoxin)
- CD36_86310 (peroxiredoxin)

Identifier: GO:0070301
Parent terms: is a cellular response to reactive oxygen species; is a response to hydrogen peroxide
Child terms with annotated genes: cellular detoxification of hydrogen peroxide (4)
